assessment
Homo sapiens, Harmonizome dataset GeneRIF Biological Term Annotations

Set type: biological term
Association: gene-biological term associations from literature-supported statements describing functions of genes
Measurement: association by literature curation

Genes (331):
ABCB1, ABCC1, ACADM, ACE, ACP5, ADAM29, ADIPOQ, ADM, ADRB2, AFP, ALAD, ALB, ALK, ANGPT2, ANO3, APC, APLN, APOA1, APOA5, APOB, APOBEC3A, APOE, APOH, APP, AQP3,
AQP4, AR, ARF1, ASXL1, ATM, AVP, AXL, BAX, BCL2, BIRC5, BMP4, BRAF, BRCA1, BRCA2, BRDT, BRIP1, CA9, CALCA, CCL2, CCN2, CCND1, CCNE1, CD14, CD164, CD200,
CD24, CD4, CD40LG, CD44, CD8B, CDKN1A, CDKN2A, CDKN2B, CEACAM5, CEP290, CGB3, CHEK2, CHGA, CHI3L1, CHRFAM7A, CHST6, CKM, CLLU1, CLU, CNR1, CORIN, CRBN, CRP, CST3, CTSB,
CXCL10, CXCL8, CXCR4, CYP2C19, CYP2D6, CYP2E1, DCN, DIABLO, DICER1, DKK3, DTNBP1, E2F1, EDN1, EDN3, EGFR, EGR1, EIF4E, EIF4EBP1, ENHO, ENO2, EPB41, ERBB2, ERG, ESR1, ESR2,
F8, FANCD2, FAS, FASLG, FCGR2A, FKBP6, FLT1, FLT3, FMR1, FN1, FOXO3, FOXP1, FOXP3, FTO, G6PC2, GABRA2, GCKR, GDNF, GGT1, GH1, GHRL, GJA3, GJB2, GLIS3, GNRH1,
GORAB, GOT1, GPT, GSTM1, GSTT1, GUSB, HAMP, HBA1, HCK, HFE, HGF, HIF1A, HLA-A, HMOX1, HP, IAPP, ICAM1, IFI27, IFNA1, IFNL3, IGF1, IGF2BP3, IGFBP1, IGFBP3, IKZF1,
IL12B, IL17A, IL3RA, IL6, IL7, IL7R, INS, IRF5, IRS1, ITGA4, ITGAV, ITGB2, JAK2, KCNQ1, KCNQ1OT1, KIF6, KISS1, KIT, KRAS, LBP, LCMT2, LCN2, LDHA, LEP, LEPR,
LGALS3BP, LPA, LPL, LRRK2, MAML1, MAPK1, MAPT, MB, MC1R, MET, MGMT, MIB1, MIR142, MIR146A, MIR196A2, MIR223, MIR224, MKI67, MME, MMP2, MMP9, MPO, MRE11, MSH6, MTHFR,
MTNR1B, MTOR, MUC16, MUC4, MYC, MYH10, MYH7, MYH9, NAPSA, NCAM1, NEWENTRY, NOB1, NOS3, NPM1, NPPA, NPPB, NRAS, NTRK1, NTRK2, NTRK3, NUCKS1, PAH, PAPPA2, PAX6, PCSK9,
PDCD6IP, PDE5A, PDE9A, PDGFRA, PDPN, PGR, PIGF, PINK1, PLA2G2A, PLAUR, PMF1, PON1, PPARG, PRF1, PROCR, PTEN, PTGS2, PTPN11, RAD51, RB1, RBP4, REN, RET, RPGR, RUNX3,
S100A10, S100B, S1PR1, S1PR3, SCN5A, SDC1, SDHB, SELE, SELL, SELP, SERPINA1, SERPINB5, SERPINF1, SFRP5, SHOX2, SLC18A2, SLC26A4, SLC6A12, SMARCAL1, SMN1, SMPD1, SOAT1, SOCS1, SOS1, SOX10,
SOX8, SOX9, SPINK1, SRY, SSTR2, SSTR5, STAT3, STC1, TAS2R50, TCF7L2, TERT, TFRC, TG, TGFB1, TGM1, THBS2, TIMP1, TK1, TLR4, TLR8, TNC, TNF, TNFRSF13C, TNFRSF1A, TNFRSF6B,
TNFSF10, TNFSF12, TNNI3, TNNT2, TOP1, TOR1A, TP53, TP73, TRAF2, TREM1, TRPM6, TRPM7, TSC1, TSC2, TSPO, TTR, TWIST1, UCHL1, UCP3, VAMP8, VASP, VCAM1, VEGFA, VIM, VKORC1,
VSIG4, WNK2, WNT5A, WT1, ZAP70, ZEB2
